Organism: Mus musculus
Source: Gene Ontology annotations
Aspect: cellular component
Evidence codes: IBA biological aspect of ancestor; IDA direct assay; IEA electronic annotation; ISO sequence orthology

Genes annotated directly (23):
- Cenpc1 (centromere protein C1): located in, IDA PMID:15242786; IEA; ISO
- Sgo1 (shugoshin 1): located in, IDA (part of oocyte) PMID:18084284; IEA; ISO
- Ncapg (non-SMC condensin I complex, subunit G): located in, IDA (part of primary oocyte) PMID:21795393
- Ncapd3 (non-SMC condensin II complex, subunit D3): is active in, IBA
- Cenpb (centromere protein B): located in, IDA PMID:15242786
- Sycp2l (synaptonemal complex protein 2-like): is active in, IBA | located in, IDA (part of oocyte; existence starts and ends during diplotene) PMID:26362258; IEA; ISO
- Sycp2 (synaptonemal complex protein 2): is active in, IBA
- Plk1 (polo like kinase 1): located in, IDA PMID:22854038
- Bub1 (BUB1, mitotic checkpoint serine/threonine kinase): located in, IDA (part of oocyte) PMID:18084284; IDA (part of spermatocyte) PMID:19965387
- Rec8 (REC8 meiotic recombination protein): located in, IDA (part of oocyte) PMID:18084284; IDA (part of spermatocyte) PMID:21743440
- Kmt5b (lysine methyltransferase 5B): located in, IDA PMID:15145825; IEA
- Ss18l1 (SS18, nBAF chromatin remodeling complex subunit like 1): located in, IDA (part of spermatocyte) PMID:18283110; IDA (part of spermatocyte) PMID:18316482; IDA (part of spermatocyte) PMID:22164254; IDA (part of oocyte) PMID:22164254; 1 more
- Aurkb (aurora kinase B): located in, IDA PMID:14751927; IEA; ISO
- Ncapd2 (non-SMC condensin I complex, subunit D2): is active in, IBA
- Sgo2a (shugoshin 2A): located in, IDA (part of oocyte) PMID:18084284; IDA (part of spermatocyte) PMID:18765791; IDA (part of fibroblast) PMID:18765791; IDA (part of spermatocyte) PMID:19283064; 1 more
- Kmt5c (lysine methyltransferase 5C): located in, IDA PMID:15145825; IEA
- Cebpb (CCAAT/enhancer binding protein beta): located in, IDA (part of adipocyte) PMID:21122806
- Meikin (meiotic kinetochore factor): located in, IDA (part of spermatocyte) PMID:25533956; IDA (part of oocyte) PMID:25533956
- Cbx3 (chromobox 3): located in, IDA PMID:11124534
- Sycp3 (synaptonemal complex protein 3): located in, IDA PMID:22854038
- Cenpa (centromere protein A): located in, IDA PMID:15242786; IEA; ISO
- Atrx (ATRX, chromatin remodeler): located in, IDA PMID:15242786
- Cenpe (centromere protein E): located in, ISO

Further genes annotated to more specific terms (147):
Pbrm1, Dsn1, Crebbp, Anapc16, Chmp6, Wapl, Seh1l, Gtf2b, Cenpq, Ccnb1, Cbx5, Rangap1, Trp53bp1, Sgo2b, Firrm, Plk2, Dync1i1, Chmp2b, Ska1, Bod1, Knstrn, Clasp2, Chmp5, Hsf1, Ckap5,
Trappc12, Zwilch, Smarcd1, Gpatch11, Dctn4, Cdt1, Kif2c, Cenpv, Spc25, Psen2, Dynlt3, Phf10, Plk3, Spdl1, Nsl1, Brd7, Nek2, Cenpp, Nup107, Nup133, Nup43, Mis12, Incenp, Kat5, Smarca4,
Itgb3bp, Aurkc, Mtcl1, Chmp1b, Nde1, Smarcc1, Xpo1, Hjurp, Nuf2, Nup37, Kat8, Arhgap33os, Smarcb1, Cenpl, Ska3, Tpr, Apc, Kif18a, Smarce1, Actl6a, Prpf4b, Orc2, Knl1, Birc5, Kat2b,
Champ1, Ttk, Spc24, Mad2l1, Rassf2, Cdc20, Chmp4c, Pafah1b1, Ndel1, Ppp1r12a, Sugt1, Phf2, Cenps, Hnrnpu, Smarcc2, Ndc80, Actb, Mad1l1, Pmf1, Fbxw11, Clasp1, Lrwd1, Chmp4b, Sec13, H3f3c,
Cenpx, Dync1li2, Sin3a, Nup160, Pinx1, Cenpm, Smarcd2, Zfp276, Cenph, Dctn2, Dctn1, Mtbp, Arid2, Chmp3, Nup85, Zwint, Spout1, Cenpu, Fbxo28, Cenpo, Cenpn, Dync1li1, Meaf6, Spag5, Nup98,
Zw10, Smc1a, Ahctf1, Tex14, Bub1b, Kntc1, Chmp7, Dynll1, Chmp2a, Zfp207, Cenpk, Actl6b, Chmp1a, Plk5, Psen1, Cenpf, Bub3, Cenpi, Cenpt, Cenpw, Ska2, Aurka

GO term: condensed chromosome, centromeric region
The region of a condensed chromosome that includes the centromere and associated proteins, including the kinetochore. In monocentric chromosomes, this region corresponds to a single area of the chromosome, whereas in holocentric chromosomes, it is evenly distributed along the chromosome.
Identifier: GO:0000779
Synonyms: condensed chromosome, centric region
Parent terms: is a chromosome, centromeric region; part of condensed chromosome
Child terms with annotated genes: kinetochore (159)
